Aster yellows witches'-broom phytoplasma AYWB: curated Gene Ontology annotations
Source: UniProt-GOA
Evidence codes: IPI physical interaction

protein binding (molecular function, GO:0005515)
- AYWB_224 (Sequence-variable mosaic (SVM) signal sequence domain-containing protein): enables, IPI with UniProtKB:O22456 PMID:24714165; enables, IPI with UniProtKB:O64645 PMID:24714165; enables, IPI with UniProtKB:P29383 PMID:24714165
- AYWB_370 (Sequence-variable mosaic (SVM) signal sequence domain-containing protein): enables, IPI with UniProtKB:Q93V43 PMID:37965720
